GO term: lysophosphatidic acid binding
Species: Bos taurus
Database: Gene Ontology annotations
Description: Binding to lysophosphatidic acid (LPA), a phospholipid derivative that acts as a potent mitogen due to its activation of high-affinity G protein-coupled receptors.
Identifier: GO:0035727
Synonyms: LPA binding
Parent terms: is a phospholipid binding; is a anion binding; is a carbohydrate derivative binding
Aspect: molecular function
Evidence codes: IBA biological aspect of ancestor; IEA electronic annotation; ISS sequence or structural similarity

Genes annotated directly (6):
- GAP43 (growth associated protein 43): enables, IBA
- LOC100297709 (patatin-like phospholipase domain containing 3): enables, IEA
- PNPLA3 (patatin like domain 3, 1-acylglycerol-3-phosphate O-acyltransferase): enables, IEA
- PPT1 (palmitoyl-protein thioesterase 1): enables, IEA
- TPP1 (tripeptidyl peptidase 1): enables, IEA; ISS
- VIL1 (villin 1): enables, ISS
